Kinase: PDGFRB (platelet derived growth factor receptor beta)
Organism: Homo sapiens
Source: PTMsigDB
Category: kinase substrate sites curated by PhosphoSitePlus

Substrates and sites (11):
- ABL2 (ABL proto-oncogene 2, non-receptor tyrosine kinase): Y272; Y139; Y439; Y116; Y303; Y310; Y161; Y299
- ETV6 (ETS variant transcription factor 6): Y17; Y27
- FYN (FYN proto-oncogene, Src family tyrosine kinase): Y28
- MUC1 (mucin 1, cell surface associated): Y1218; Y1203
- PDGFRA (platelet derived growth factor receptor alpha): Y754
- PDGFRB (platelet derived growth factor receptor beta): Y1021; Y1009; Y579; Y562; Y740; Y763; Y581; Y857; Y775; Y771; Y751; Y778
- PLCG1 (phospholipase C gamma 1): Y783
- PTK2 (protein tyrosine kinase 2): Y5; Y194
- SRC (SRC proto-oncogene, non-receptor tyrosine kinase): Y419
- THOC5 (THO complex subunit 5): Y225
- TNK2 (tyrosine kinase non receptor 2): Y635
